Absent stratum granulosum of epidermis
Homo sapiens, Human Phenotype Ontology gene annotations

The stratum granulosum of the epidermis (granular layer) cannot be observed.

Identifier: HP:0025815
Synonyms: Absent granular layer of skin
Parent terms: is a Abnormal epidermis stratum granulosum morphology

Genes with this phenotype in their diseases (1):
- CHUK (component of inhibitor of nuclear factor kappa B kinase complex): cocoon syndrome (OMIM:613630, 2/2)
